# calcium ion sensor activity (GO:0061891)

Organism: Homo sapiens
Source: miEAA, GO Annotations indirect mature

microRNAs (7):
- hsa-miR-1255b-2-3p
- hsa-miR-193b-3p
- hsa-miR-200c-5p
- hsa-miR-4680-5p
- hsa-miR-4803
- hsa-miR-550a-3p
- hsa-miR-618
